Organism: Homo sapiens
Source: GTRD 20.06
Method: at least one ChIP-seq meta-cluster of the factor in the promoter, -1000 to +100 bp from the transcription start site

Bound genes (350):
DCAF7, MYG1, ENSG00000282682, CDKN1B, POLR2I, UBAP2, GOSR1, UBQLN1, ENSG00000249345, HSD17B4, PRPF4, ENSG00000258529, BRF2, CASC3, NUDCD1, FDXACB1, SF3B4, EIF2S1, LRRCC1, RNF41, EVA1C, SEC31A, TRMO, ENSG00000139323, RPS29,
RNU4ATAC, WDR89, SINHCAF, GSTK1, ANKRD26, QTRT1, TMEM205, NME7, ESRP2, APTR, IRF2BP1, CLCN3, RPL5, MEPCE, POU6F1, PIK3C2B, STAT6, ENSG00000262294, OGA, RPS6KB1, KAZALD1, ENSG00000256950, LOC105371430, NDUFS1, TRIM26,
TOB1-AS1, COMMD1, HBS1L, ABI1, C2CD5, NOL7, CZIB, NFYA, DNAAF10, THUMPD1, RECQL5, RPL39L, CHTOP, ZMPSTE24, PHLDA1, UBR7, BROX, AGR2, PCBP2, STAM2, FGFR1OP2, UBE2I, MEN1, SAMD4A, C11orf71,
KCNIP2-AS1, RIOK1, LINC00941, GPR39, AP3B1, SCAF11, CRNKL1, ULBP3, SOCS2, CDC26, TMEM18, TUBD1, RBAK, CENPM, HOXC-AS2, OSCAR, SAP18, SAP30BP, HSPA8, HNRNPH3, TSGA10, FAM133B, SQSTM1, LOC124900339, GON7,
SARNP, CAGE1, WDR12, NABP2, RAD51-AS1, MTF2, ETFRF1, BLZF1, HSDL2, COQ8B, ZDHHC17, DNAJC9-AS1, PTMA, RAP2B, ENSG00000267278, RBAK-RBAKDN, USP53, LIPT1, SIRAL1, AIDA, ATP10D, TMBIM4, PRDX5, AC008686.1, RSBN1L,
DSE, GGCX, TDP1, FZD1, RPL31, SNORD101, ARID3B, CCT4, ACAD9, ATF4, LURAP1L-AS1, PIK3R3, LENG9, PNO1, MTRFR, RPL27A, ENSG00000278020, AC051619.8, PARAIL, LOC105373496, RPL4, RBM22, PSMD14, CDK4, VAMP8,
PSMD14-DT, ENSG00000272205, SLC24A1, SLC52A3, DDX39B, EIF1, DCAKD, NFX1, ENSG00000249085, ENSG00000261067, ZBTB37, RIT1, ENSG00000255663, ITPR1-DT, BAG6, ATOSB, GSTO2, SLC35C1, BCAS2, ENSG00000271991, ENSG00000178636, RAD51, CYC1, CCDC159, MIEF2,
LOC105370532, ANAPC7, ZCCHC4, GDAP2, TMEM138, RBM12B-DT, RNF139, CXXC1, MIR3913-1, C19orf53, TM4SF4, TOMM6, ATXN2, GANC, AC005342.1, SDE2, SAR1B, CFAP68, ENSG00000261071, DCP1B, FOXP2, CLASP1, CSPP1, TSPYL1, BCDIN3D,
PCDH1, VANGL1, MPHOSPH10, RAB3D, LINC01635, NAA30, NPAT, POC1B-GALNT4, LOC124900430, LDAH, SNRPE, SPNS1, TMEM62, WDR4, DNAI7, ACAD10, H4C8, CFAP61, H2BC15, EIF3E, CCT2, TMEM87A, NDUFA3, ENY2, SS18,
RPL15, ORMDL2, KRT18, HARS1, ATM, TTC32, NAA25, ABCB8, ESRP1, NMT1, OIP5, SARM1, MMADHC-DT, SNORD84, SUPT4H1, ENSG00000271853, ULK4, RPS12, ENSG00000245694, MAP3K14, RNF139-DT, TOB1, CSNK1G1, NBEAL1, PLEKHJ1,
RPUSD4, LARP7, RBM7, RBM12B, AC117394.2, EBAG9, ZNF584, TRMT13, ZCWPW1, NKIRAS1, METRNL, ID2-AS1, AC021491.1, POU2F1, DDX41, H4C1, EXOC8, RPRD2, RBBP8, ENSG00000120341, PAXBP1, SPRTN, ORC2, SEC23IP, ABHD10,
HARS2, ENSG00000115239, LRR1, EPCIP-AS1, OARD1, TMEM14A, ATG5, LOC124901405, SF3A2, ENSG00000233483, INTS13, NUSAP1, TBCB, ARFIP2, KRT8, FAN1, KBTBD2, HMGB1, AGPAT1, ENSG00000240050, ERLEC1, MYCBPAP, NDUFV3, ID2, LINC00339,
BRAP, DDX39B-AS1, CZIB-DT, ETFBKMT, RBM34, ZBTB41, ENSG00000223797, NOL6, PCSK9, LIAT1, INTS14, AC005523.1, SRSF10, CDIN1, WDR59, IFNAR1, HSPA5, DHX40, IQANK1, PNISR, FEM1A, GPSM3, SLC25A39, PCNP, PIKFYVE,
SMARCA4, TMCC3, SLC28A2-AS1, FBXL12, COPS5, ZGRF1, C22orf46P, ENSG00000257839, GAS5, TIMM10B, CYB561A3, EEF1B2, FRS3, SKP1, GCNT3, ZWILCH, ENSG00000259943, H4C13, GCHFR, ATP6V1D, MCMBP, STK40, PSMD9, IDH1, RSU1

Factor: ZNF581 (zinc finger protein 581)
